# PMC10328386-DataSheet 1.pdf-1-MAP4K3 MAP4K3

Organism: Homo sapiens
Source: Enrichr library Rummagene kinases
Set type: gene sets mined from supplementary tables of open-access papers
Resource: https://rummagene.com/

Genes (38):
- MDM2 (MDM2 proto-oncogene)
- PHOX2B (paired like homeobox 2B)
- TBL1XR1 (TBL1X/Y related 1)
- NOTCH2 (notch receptor 2)
- SETBP1 (SET binding protein 1)
- PIK3CB (phosphatidylinositol-4,5-bisphosphate 3-kinase catalytic subunit beta)
- PTPN11 (protein tyrosine phosphatase non-receptor type 11)
- SRSF2 (serine and arginine rich splicing factor 2)
- SMC1A (structural maintenance of chromosomes 1A)
- PAX5 (paired box 5)
- SMAD4 (SMAD family member 4)
- PTPRS (protein tyrosine phosphatase receptor type S)
- XIAP (X-linked inhibitor of apoptosis)
- RAD50 (RAD50 double strand break repair protein)
- COP1 (COP1 E3 ubiquitin ligase)
- NF1 (neurofibromin 1)
- TSC1 (TSC complex subunit 1)
- PALB2 (partner and localizer of BRCA2)
- POLD1 (DNA polymerase delta 1, catalytic subunit)
- MGA (MAX dimerization protein MGA)
- RAD51D (RAD51 paralog D)
- NUP210L (nucleoporin 210 like)
- BIRC8 (baculoviral IAP repeat containing 8)
- STAT5B (signal transducer and activator of transcription 5B)
- TNF (tumor necrosis factor)
- ZNF483 (zinc finger protein 483)
- NAB2 (NGFI-A binding protein 2)
- TSHZ3 (teashirt zinc finger homeobox 3)
- XPO1 (exportin 1)
- NTRK2 (neurotrophic receptor tyrosine kinase 2)
- SIRT4 (sirtuin 4)
- TGFBR2 (transforming growth factor beta receptor 2)
- TP53 (tumor protein p53)
- RUNX1 (RUNX family transcription factor 1)
- PRKAR1A (protein kinase cAMP-dependent type I regulatory subunit alpha)
- SH2B3 (SH2B adaptor protein 3)
- RIT1 (Ras like without CAAX 1)
- MRE11 (MRE11 double strand break repair nuclease)

Study: PMC10328386
